# collagen type XII trimer (GO:0005595)

Organism: Mus musculus
Source: miEAA, GO Annotations indirect mature

microRNAs (1):
mmu-miR-324-3p
